# Sapovirus Hu/Dresden/pJG-Sap01/DE full_polyprotein 1..2280

Organism: Homo sapiens
Source: Enrichr library Virus-Host PPI P-HIPSTer 2020
Set type: human proteins that interact, or are predicted to interact, with a virus or viral protein
Resource: http://phipster.org/

Genes (43):
GRB2, ELAVL1, TERF1, RUVBL1, MDM2, LILRB1, YWHAE, PSMC1, MSN, TP53, UBC, TAP2, CTNNB1, PAICS, ATM, HSP90AA1, YWHAZ, TK1, SFN, CDK2, SRC, FN1, APP, VCAM1, NPM1,
VARS1, RBL2, YWHAB, RB1, RAD23B, STAT1, VCP, CD8A, BRCA1, EP300, YWHAH, ESR1, YWHAQ, RBL1, TERF2, ARRB2, YWHAG, STAT3
